Gene list: pancreas development
Species: Homo sapiens
Database: Harmonizome dataset GO Biological Process Annotations 2025
Description: The process whose specific outcome is the progression of the pancreas over time, from its formation to the mature structure. The pancreas is an endoderm derived structure that produces precursors of digestive enzymes and blood glucose regulating enzymes. (Gene Ontology, GO_0031016)
Link: http://amigo.geneontology.org/amigo/term/GO:0031016
Set type: biological process
Association: gene-biological process associations from curated gene annotations
Measurement: association by literature curation

Genes (17):
CCDC39, CCDC40, DNAAF1, FOXF1, ILDR2, ISL1, NKX6-1, NPHP3, NR5A2, PROX1, PTF1A, SELENOT, SLTM, SRP54, TCF7L2, ZIC3, ZNF808
